Organism: Homo sapiens
Source: Harmonizome dataset GeneRIF Biological Term Annotations
Set type: biological term
Association: gene-biological term associations from literature-supported statements describing functions of genes
Measurement: association by literature curation

Genes (9):
ACE, ADAMTS13, AGTR1, CCL1, CXCL10, GIT2, NOS3, REN, TNF

Set: acei
